# proton motive force-driven plasma membrane ATP synthesis

Organism: Escherichia coli K-12
Source: Gene Ontology annotations
Aspect: biological process
Evidence codes: IBA biological aspect of ancestor; IEA electronic annotation; IMP mutant phenotype

The chemical reactions and pathways resulting in the formation of ATP driven by transport of protons across a plasma membrane to generate an electrochemical gradient (proton-motive force).

Genes annotated directly (8):
- atpA (ATP synthase F1 complex subunit alpha): involved in, IMP PMID:2874137
- atpB (ATP synthase Fo complex subunit a): acts upstream of or within, IMP PMID:2536742; IMP PMID:2863271 | involved in, IMP PMID:2874137; IBA
- atpC (ATP synthase F1 complex subunit epsilon): involved in, IMP PMID:2874137
- atpD (ATP synthase F1 complex subunit beta): involved in, IMP PMID:2874137
- atpE (ATP synthase Fo complex subunit c): involved in, IMP PMID:2874137
- atpF (ATP synthase Fo complex subunit b): involved in, IMP PMID:2874137
- atpG (ATP synthase F1 complex subunit gamma): involved in, IMP PMID:2874137; IEA
- atpH (ATP synthase F1 complex subunit delta): involved in, IMP PMID:2874137

Complexes and other annotated entities (1):
- ATP synthase complex: involved in, IMP PMID:2874137

Identifier: GO:0042777
Parent terms: is a proton motive force-driven ATP synthesis
